Organism: Rattus norvegicus
Source: Gene Ontology annotations
Aspect: biological process
Evidence codes: IMP mutant phenotype; ISO sequence orthology; ISS sequence or structural similarity

Genes annotated directly (2):
- Cd44 (CD44 molecule): involved in, IMP PMID:16195325
- Cd81 (Cd81 molecule): involved in, ISS; ISO

GO term: macrophage fusion
The binding and fusion of a macrophage to one or more other cells to form a multinucleated cell.
Identifier: GO:0034238
Parent terms: is a syncytium formation by cell-cell fusion
